microRNA set: Tmed7
Species: Mus musculus
Database: miEAA, miRTarBase mature

microRNAs (1):
mmu-miR-24-3p
